# pheochromocytoma/paraganglioma syndrome 3

Organism: Danio rerio
Source: Alliance of Genome Resources disease annotations
Evidence codes: IEA electronic annotation

A paraganglioma characterized by the development of neuroendocrine tumors, usually in adulthood that has material_basis_in heterozygous mutation in the SDHC gene.

Associated genes (1):
- sdhc (succinate dehydrogenase complex, subunit C, integral membrane protein): implicated via orthology, IEA based on SDHC (Hsa)

Identifier: DOID:0061218
Synonyms: extraadrenal pheochromocytoma and cervical paraganglioma; familial extraadrenal pheochromocytoma; familial glomus tumors 3; hereditary extraadrenal paragangliomas; Paragangliomas 3; PGL3
Parent terms: is a Hereditary Paraganglioma-Pheochromocytoma Syndromes
